# Trophoblast Stem cell:Undefined

Organism: Homo sapiens
Source: Enrichr library CellMarker Augmented 2021
Set type: marker genes of a cell type
Resource: http://biocc.hrbmu.edu.cn/CellMarker/

Genes (102):
ESRP2, WNT3A, EPS8L1, CRABP2, C19orf33, GRHL2, ITGB6, AP1M2, KRT5, BICDL2, SPINT2, NECTIN4, ZNF185, SYT8, PRSS8, KLK8, KRT18, RIPK4, SP6, ESRP1, KLRG2, KLK5, EPN3, LY6D, RHOD,
CLIC3, VGLL1, UPK2, LYPD6B, GPR87, LARGE2, DLX3, MSX2, KRT17, PERP, DMKN, SPRR1B, CALML5, GRHL3, DSP, CDH3, LYPD3, GATA3, IVL, TACSTD2, ADGRF4, KRT19, TFAP2C, SPINT1, SACK1B,
RAB25, B3GNT3, ARHGAP40, KDF1, JUP, KRT6A, RHOV, CDC50B, SPTSSB, TMPRSS13, LAD1, IRF6, PKP1, SULT2B1, S100A14, KRT15, LAMC2, RBBP8NL, CLDN4, LLGL2, ALDH3B2, CELSR1, CDC42BPG, VTCN1, IRX4,
TRIM29, CLDN7, EPPK1, OR7E91P, TMPRSS11E, OVOL2, LSR, NTF4, PPP1R13L, KRT8, PRSS22, SFN, ANXA3, CNKSR1, CDH1, MPZL2, FOXN1, GJB3, PKP3, HAND1, F11R, CST6, FAM25A, OVOL1, KRT16,
KRT7, PROM2
